Organism: Homo sapiens
Source: Harmonizome dataset GWAS Catalog SNP-Phenotype Associations
Set type: phenotype
Association: gene-phenotype associations by manual GWAS curation
Measurement: genetic association by data aggregation from genome-wide association and other genetic association studies

Genes (19):
- FADS1 (fatty acid desaturase 1)
- CETP (cholesteryl ester transfer protein)
- LOC102724766
- APOB (apolipoprotein B)
- APOE (apolipoprotein E)
- CELSR2 (cadherin EGF LAG seven-pass G-type receptor 2)
- BCL3 (BCL3 transcription coactivator)
- PLTP (phospholipid transfer protein)
- GCKR (glucokinase regulator)
- LDLR (low density lipoprotein receptor)
- POLR1HASP (POLR1H antisense, pseudogene)
- LPL (lipoprotein lipase)
- APOA5 (apolipoprotein A5)
- ADAMTS3 (ADAM metallopeptidase with thrombospondin type 1 motif 3)
- DOCK7 (dedicator of cytokinesis 7)
- MLXIPL (MLX interacting protein like)
- CPT1A (carnitine palmitoyltransferase 1A)
- ABCA1 (ATP binding cassette subfamily A member 1)
- ABCG8 (ATP binding cassette subfamily G member 8)

Gene list: Lipid metabolism phenotypes
Link: https://www.ebi.ac.uk/gwas/search?query=Lipid metabolism phenotypes
